Organism: Homo sapiens
Source: Gene Ontology annotations
Aspect: cellular component
Evidence codes: IC inferred by curator; IEA electronic annotation; TAS traceable author statement

Genes annotated directly (10):
- ARSA (arylsulfatase A): is active in, IC PMID:27498570
- ASAH1 (N-acylsphingosine amidohydrolase 1): is active in, IC PMID:27498570
- CTSB (cathepsin B): located in, TAS
- CTSK (cathepsin K): located in, TAS; IEA
- CTSL (cathepsin L): located in, TAS
- CTSS (cathepsin S): located in, TAS; IEA
- GALC (galactosylceramidase): is active in, IC PMID:27498570; IC PMID:29323104
- HEXA (hexosaminidase subunit alpha): is active in, IC PMID:11707436; IC PMID:27498570
- LGMN (legumain): located in, TAS
- SMPD1 (sphingomyelin phosphodiesterase 1): is active in, IC PMID:27498570

GO term: endolysosome lumen
The volume enclosed by the membrane of an endolysosome. An endolysosome is a transient hybrid organelle formed by fusion of a late endosome with a lysosome.
Identifier: GO:0036021
Synonyms: endolysosomal lumen
Parent terms: is a endosome lumen; is a lysosomal lumen; part of endolysosome
